Disease: Liver Reperfusion Injury
Species: Rattus norvegicus
Database: Rat Genome Database disease ontology annotations
Description: Adverse functional, metabolic, or structural changes in ischemic tissues resulting from the restoration of blood flow to the liver, including swelling; hemorrhage; necrosis; and damage from free radicals.
Identifier: DOID:9002159
Synonyms: Hepatic Ischemia-Reperfusion Injury; Hepatic Reperfusion Injury; Liver Ischemia-Reperfusion Injury
Parent terms: is a Reperfusion Injury; is a Liver Injury
Evidence codes: IDA direct assay; IEP expression pattern; IMP mutant phenotype; ISO sequence orthology

Genes annotated directly (119):
- Cxcl9 (C-X-C motif chemokine ligand 9): ameliorates, ISO PMID:34400126
- Mir145 (microRNA 145): IEP PMID:23166305
- C3 (complement C3): treatment, IEP PMID:19854450
- Lamp2 (lysosome associated membrane protein 2): ameliorates, ISO PMID:34400126
- Gstm1 (glutathione S-transferase mu 1): IEP PMID:19595018
- Nfatc1 (nuclear factor of activated T-cells 1): ISO PMID:36092961
- Casp9 (caspase 9): ameliorates, ISO PMID:34144219 | treatment, IEP PMID:23364428
- Cfh (complement factor H): IEP PMID:19212187 | treatment, ISO PMID:19212187
- Adipoq (adiponectin, C1Q and collagen domain containing): treatment, IDA PMID:23762489
- Il10 (interleukin 10): treatment, IDA PMID:21911118
- Ccn1 (cellular communication network factor 1): ameliorates, ISO PMID:34144219
- Casp8 (caspase 8): treatment, IEP PMID:23423194; ISO PMID:15300206
- Muc1 (mucin 1, cell surface associated): IEP PMID:21775928
- Hmox1 (heme oxygenase 1): treatment, IEP PMID:20446775
- Vegfa (vascular endothelial growth factor A): IEP PMID:26451003
- Map1lc3b (microtubule-associated protein 1 light chain 3 beta): ameliorates, ISO PMID:34400126
- Myd88 (MYD88, innate immune signal transduction adaptor): treatment, IEP PMID:22019745
- Lbp (lipopolysaccharide binding protein): IEP PMID:12134092
- Serping1 (serpin family G member 1): treatment, ISO PMID:16367929
- Aldh2 (aldehyde dehydrogenase 2 family member): treatment, IEP PMID:29589772; ISO PMID:30671488
- Gpt (glutamic--pyruvic transaminase): treatment, IEP PMID:13678701; IEP PMID:22564598
- Faslg (Fas ligand): treatment, IMP PMID:18561025
- Mgst2 (microsomal glutathione S-transferase 2): IEP PMID:17397868
- Nos2 (nitric oxide synthase 2): treatment, IEP PMID:22019745
- Elane (elastase, neutrophil expressed): IMP PMID:10588515
- Tlr4 (toll-like receptor 4): IEP PMID:21431875; IEP PMID:23395256 | severity, ISO PMID:22797797 | treatment, IEP PMID:22019745; IEP PMID:27064547; ISO PMID:21693218
- Serpine1 (serpin family E member 1): IEP PMID:12353078
- Muc17 (mucin 17, cell surface associated): IEP PMID:21775928
- Mfn2 (mitofusin 2): IEP PMID:24898700 | treatment, IEP PMID:27363631
- Irf8 (interferon regulatory factor 8): ameliorates, ISO PMID:34400126
- Ccl2 (C-C motif chemokine ligand 2): IEP PMID:9500701 | ameliorates, ISO PMID:34400126 | severity, ISO PMID:27229110 | treatment, IEP PMID:10630515
- Rela (RELA proto-oncogene, NF-kB subunit): treatment, IEP PMID:22019745
- Mir223 (microRNA 223): ISO PMID:19104939; ISO PMID:28646120
- Idh2 (isocitrate dehydrogenase (NADP(+)) 2): severity, ISO PMID:28938192
- Tert (telomerase reverse transcriptase): treatment, ISO PMID:19545665
- Fga (fibrinogen alpha chain): IEP PMID:23503399
- Bax (BCL2 associated X, apoptosis regulator): IEP PMID:22647552 | ameliorates, ISO PMID:34144219 | treatment, IEP PMID:21092002; IEP PMID:22847887
- Epor (erythropoietin receptor): IEP PMID:25769561
- Icam1 (intercellular adhesion molecule 1): IEP PMID:8780571 | treatment, IMP PMID:7884306
- Serpinc1 (serpin family C member 1): treatment, IEP PMID:24726586; ISO PMID:8589354
- Mir21 (microRNA 21): IEP PMID:29187695
- Il18bp (interleukin 18 binding protein): IEP PMID:25919765
- Casp3 (caspase 3): ameliorates, ISO PMID:34144219
- Il1rn (interleukin 1 receptor antagonist): ISO PMID:9000676 | treatment, IMP PMID:12451245
- Cxcl2 (C-X-C motif chemokine ligand 2): ameliorates, ISO PMID:34400126
- Atg4d (autophagy related 4D, cysteine peptidase): ameliorates, ISO PMID:34400126
- Atg7 (autophagy related 7): ameliorates, ISO PMID:34400126
- Il1a (interleukin 1 alpha): IEP PMID:19283466; IEP PMID:19595018 | treatment, IDA PMID:9840148
- Ccl5 (C-C motif chemokine ligand 5): severity, ISO PMID:28623253 | treatment, ISO PMID:28623253
- F3 (coagulation factor III, tissue factor): treatment, IMP PMID:11750579
- Ccl7 (C-C motif chemokine ligand 7): ameliorates, ISO PMID:34400126
- Selplg (selectin P ligand): ameliorates, IMP PMID:16365457
- Tradd (TNFRSF1A-associated via death domain): treatment, IEP PMID:23423194
- Cxcl1 (C-X-C motif chemokine ligand 1): ameliorates, ISO PMID:34400126 | treatment, IDA PMID:21092002
- Becn1 (beclin 1): ameliorates, ISO PMID:34400126
- Cxcl6 (C-X-C motif chemokine ligand 6): ameliorates, ISO PMID:34400126
- Itgam (integrin subunit alpha M): exacerbates, IEP PMID:11447039 | treatment, IMP PMID:8387952
- Xdh (xanthine dehydrogenase): treatment, IEP PMID:24768926
- Ucp2 (uncoupling protein 2): IEP PMID:22195248
- Nfkbia (NFKB inhibitor alpha): treatment, IEP PMID:22019745
- Map3k7 (mitogen activated protein kinase kinase kinase 7): ameliorates, ISO PMID:30076625 | exacerbates, ISO PMID:30622220
- H2ax (H2A.X variant histone): treatment, IEP PMID:23792534
- Jak2 (Janus kinase 2): treatment, IDA PMID:22288937
- Mmp9 (matrix metallopeptidase 9): treatment, IEP PMID:17255325
- Mir155 (microRNA 155): ISO PMID:28640790
- Rab10 (RAB10, member RAS oncogene family): ameliorates, ISO PMID:34400126
- Mir210 (microRNA 210): treatment, ISO PMID:32155285
- Rab8b (RAB8B, member RAS oncogene family): ameliorates, ISO PMID:34400126
- Tfpi (tissue factor pathway inhibitor): ISO PMID:9921794
- Atg16l1 (autophagy related 16-like 1): ameliorates, ISO PMID:34400126
- mt-Co2 (cytochrome c oxidase II, mitochondrial): treatment, IEP PMID:22019745
- Il1b (interleukin 1 beta): IDA PMID:21468628 | ameliorates, ISO PMID:34400126 | treatment, IEP PMID:31483550; ISO PMID:32155285
- Ccr1 (C-C motif chemokine receptor 1): ameliorates, ISO PMID:34400126
- Hp (haptoglobin): IEP PMID:17187421 | treatment, IEP PMID:21699906
- Hmgb1 (high mobility group box 1): IEP PMID:21431875; IEP PMID:22514737 | treatment, IMP PMID:24578610
- Cyp1a1 (cytochrome P450, family 1, subfamily a, polypeptide 1): IEP PMID:19595018
- Gsk3b (glycogen synthase kinase 3 beta): treatment, IDA PMID:28807209
- Cd14 (CD14 molecule): IDA PMID:22564590
- Il18 (interleukin 18): treatment, IEP PMID:25919765; ISO PMID:14999688
- Ireb2 (iron responsive element binding protein 2): treatment, IEP PMID:35720183
- Tnf (tumor necrosis factor): IEP PMID:10454827; IEP PMID:17164725 | treatment, IEP PMID:11129814; IEP PMID:11592783; IEP PMID:19357028; 7 more
- Sirt1 (sirtuin 1): treatment, IEP PMID:24557422
- Bcl2 (BCL2, apoptosis regulator): ameliorates, ISO PMID:34144219 | treatment, IDA PMID:22847887; IEP PMID:21092002
- Epo (erythropoietin): treatment, ISO PMID:25769561
- Cs (citrate synthase): IDA PMID:25416448
- Slpi (secretory leukocyte peptidase inhibitor): IEP PMID:19595018
- Cxcl10 (C-X-C motif chemokine ligand 10): ameliorates, ISO PMID:34400126 | treatment, ISO PMID:18041715
- Fadd (Fas associated via death domain): treatment, IEP PMID:23423194
- Tnfrsf1a (TNF receptor superfamily member 1A): IEP PMID:23423194
- Sod1 (superoxide dismutase 1): treatment, ISO PMID:11779401; ISO PMID:16555330
- Casp12 (caspase 12): treatment, IEP PMID:29428101
- Cd40 (CD40 molecule): treatment, IMP PMID:14741776
- Bid (BH3 interacting domain death agonist): ameliorates, IMP PMID:17893612
- Sod3 (superoxide dismutase 3): treatment, ISO PMID:11779401
- Ddit3 (DNA-damage inducible transcript 3): ameliorates, ISO PMID:34144219
- Bad (BCL2-associated agonist of cell death): IEP PMID:22647552 | treatment, IEP PMID:22847887
- Ikbkg (inhibitor of nuclear factor kappa B kinase regulatory subunit gamma): treatment, IDA PMID:22381173
- Tlr2 (toll-like receptor 2): IEP PMID:25780291 | treatment, IEP PMID:25769561; ISO PMID:16038046
- Nos3 (nitric oxide synthase 3): treatment, IEP PMID:28966130
- Nfe2l2 (NFE2 like bZIP transcription factor 2): treatment, IEP PMID:22288937; IEP PMID:31952110
- Mmp15 (matrix metallopeptidase 15): IEP PMID:19595018
- Ccr2 (C-C motif chemokine receptor 2): severity, ISO PMID:27229110
- Pf4 (platelet factor 4): exacerbates, ISO PMID:25440775
- Adm (adrenomedullin): IEP PMID:19212187 | treatment, ISO PMID:19212187
- Bcl2l1 (Bcl2-like 1): treatment, IEP PMID:22847887
- Muc4 (mucin 4, cell surface associated): IEP PMID:21775928
- Mapk8 (mitogen-activated protein kinase 8): IEP PMID:11679968
- Cst3 (cystatin C): ameliorates, ISO PMID:34400126
- Atg13 (autophagy related 13): ameliorates, ISO PMID:34400126
- Fas (Fas cell surface death receptor): IEP PMID:16222447; IMP PMID:17235585 | treatment, IMP PMID:18561025
- Ltc4s (leukotriene C4 synthase): IEP PMID:17397868 | treatment, IEP PMID:17194456
- Mgst3 (microsomal glutathione S-transferase 3): IEP PMID:17397868
- Eif2ak3 (eukaryotic translation initiation factor 2 alpha kinase 3): ameliorates, ISO PMID:34144219
- Atf6 (activating transcription factor 6): ameliorates, ISO PMID:34144219
- Ager (advanced glycosylation end product-specific receptor): IEP PMID:21431875
- Fn1 (fibronectin 1): IDA PMID:12651615
- Il6 (interleukin 6): ameliorates, ISO PMID:34144219; ISO PMID:34400126 | treatment, IDA PMID:24752458; IEP PMID:22019745; IEP PMID:31483550; 1 more
- Mir34a (microRNA 34a): IEP PMID:28963950
- Proc (protein C, inactivator of coagulation factors Va and VIIIa): ISO PMID:12605111 | treatment, ISO PMID:18507760
